Organism: Homo sapiens
Source: miEAA, GO Annotations mature

microRNAs (2):
hsa-miR-15a-5p hsa-miR-16-5p

microRNA set: negative regulation of cell chemotaxis to fibroblast growth factor (GO:1904848)
